PMC3076281__F2
Homo sapiens, Harmonizome dataset PFOCR Pathway Figure Associations 2023

Sphingolipid effects on intrinsic and extrinsic apoptotic pathways (Pathway Figure Optical Character Recognition, )

Study: PMC3076281
Link: https://pfocr.wikipathways.org/figures/PMC3076281__F2.html
Set type: pathway

Genes (9):
TRADD, TNF, BAX, FAS, BAD, XIAP, DIABLO, BID, FADD
